Set: PMC2810662-gb-2009-10-11-r121-S6.XLSX-Sheet1-SP1 SP1
Species: Homo sapiens
Database: Enrichr library Rummagene transcription factors
Study: PMC2810662
Set type: gene sets mined from supplementary tables of open-access papers
Resource: https://rummagene.com/

Genes (31):
- BCL2 (BCL2 apoptosis regulator)
- BCL6 (BCL6 transcription repressor)
- BRCA1 (BRCA1 DNA repair associated)
- CBFB (core-binding factor subunit beta)
- CEBPD (CCAAT enhancer binding protein delta)
- DDIT3 (DNA damage inducible transcript 3)
- E2F2 (E2F transcription factor 2)
- EGR1 (early growth response 1)
- EGR2 (early growth response 2)
- EWSR1 (EWS RNA binding protein 1)
- FOS (Fos proto-oncogene, AP-1 transcription factor subunit)
- FOXD1 (forkhead box D1)
- FOXJ3 (forkhead box J3)
- GFI1 (growth factor independent 1 transcriptional repressor)
- HOXA13 (homeobox A13)
- ID1 (inhibitor of DNA binding 1)
- IRF8 (interferon regulatory factor 8)
- IRX3 (iroquois homeobox 3)
- JUN (Jun proto-oncogene, AP-1 transcription factor subunit)
- LMO2 (LIM domain only 2)
- MCM7 (minichromosome maintenance complex component 7)
- MXI1 (MAX interactor 1, dimerization protein)
- MYBL2 (MYB proto-oncogene like 2)
- NFKB1 (nuclear factor kappa B subunit 1)
- PPARG (peroxisome proliferator activated receptor gamma)
- RUNX1 (RUNX family transcription factor 1)
- SOX5 (SRY-box transcription factor 5)
- SP1 (Sp1 transcription factor)
- TCFL5 (transcription factor like 5)
- UHRF1 (ubiquitin like with PHD and ring finger domains 1)
- ZBTB18 (zinc finger and BTB domain containing 18)
